Organism: Homo sapiens
Source: Gene Ontology annotations
Aspect: biological process
Evidence codes: IBA biological aspect of ancestor; IEA electronic annotation; IMP mutant phenotype; ISS sequence or structural similarity

Genes annotated directly (8):
- CCDC39 (coiled-coil domain 39 molecular ruler complex subunit): acts upstream of or within, IMP PMID:23255504
- CCDC40 (coiled-coil domain 40 molecular ruler complex subunit): acts upstream of or within, IMP PMID:23255504 | involved in, IMP (occurs in nasal cavity) PMID:21131974
- CFAP206 (cilia and flagella associated protein 206): involved in, ISS; IBA; IEA
- CFAP43 (cilia and flagella associated protein 43): involved in, ISS; IEA
- CYB5D1 (cytochrome b5 domain containing 1): involved in, ISS
- DNAAF1 (dynein axonemal assembly factor 1): involved in, IMP PMID:19944400
- DNAH11 (dynein axonemal heavy chain 11): acts upstream of or within, IMP (occurs in nasal cavity epithelium) PMID:18022865; IMP PMID:22184204; IMP PMID:22499950
- ODAD2 (outer dynein arm docking complex subunit 2): acts upstream of or within, IMP PMID:24203976

Further genes annotated to more specific terms (8):
- BBS1 (Bardet-Biedl syndrome 1)
- BBS2 (Bardet-Biedl syndrome 2)
- BBS4 (Bardet-Biedl syndrome 4)
- CATSPER1 (cation channel sperm associated 1)
- CFAP20 (cilia and flagella associated protein 20)
- GAS2L2 (growth arrest specific 2 like 2)
- MKKS (MKKS centrosomal shuttling protein)
- TTLL6 (tubulin tyrosine ligase like 6)

GO term: regulation of cilium beat frequency
Any process that modulates the frequency of cilium movement, the directed, self-propelled movement of a cilium.
Identifier: GO:0003356
Synonyms: regulation of microtubule-based flagellum beat frequency
Parent terms: is a regulation of cilium movement
Child terms with annotated genes: regulation of cilium beat frequency involved in ciliary motility (8)
